CREB3L2
Homo sapiens, miEAA, NPInter mature

microRNAs (23):
- hsa-miR-367-3p
- hsa-miR-2054
- hsa-miR-363-3p
- hsa-miR-374a-3p
- hsa-miR-25-3p
- hsa-miR-92b-3p
- hsa-miR-182-3p
- hsa-miR-142-3p
- hsa-miR-543
- hsa-miR-92a-1-5p
- hsa-miR-410-3p
- hsa-miR-10a-3p
- hsa-miR-16-1-3p
- hsa-miR-3163
- hsa-miR-155-3p
- hsa-miR-202-3p
- hsa-miR-124-3p
- hsa-miR-506-3p
- hsa-miR-32-3p
- hsa-miR-323a-3p
- hsa-miR-186-3p
- hsa-miR-96-3p
- hsa-miR-1271-5p
